SNU1040
Homo sapiens, Harmonizome dataset CCLE Cell Line Gene Expression Profiles

cell line derived from large_intestine (Cancer Cell Line Encyclopedia)

Set type: cell line
Association: gene-cell line associations by differential expression of gene across cell lines
Measurement: gene expression by microarray

High expression (265):
SEMG2 HSPB3 PRAC2 MBD3L1 SHROOM1 SELENBP1 LMTK1 CEACAM7 AMELX REG1B ALDOB MUC6 PCK1 DKFZP434A062 NAT2 B4GALNT2 GDF9 H2AP PHETA2 PRR15L TSPAN8 S100G PAGE4 HOXB8 FABP1
CDX2 OR1G1 LOC339568 CBLL2 CYB5D1 SEMG1 SLC26A3 RHOBTB1 ARHGDIG GGH IQCF2 GSPT2 NRARP NKX2-3 HNF4A ALDH1L1 CSTL1 TBC1D12 ATP5IF1 PRDM9 PTPN13 SERPINA2 FXYD4 REG1A MUC12
PRCP HOXB1 SPMAP1 IGLV3-25 GLYAT IVD CABP5 KCNA10 SERPINB6 PDK4 CRYBB1 UCMA CKMT2 IRS4 BLOC1S4 EHF UGT2B4 ZNF575 RTL10 CFAP157 EN1 TSBP1 GSK3A ELOVL3 GMNC
MST1L CLDN2 ECHS1 TMC2 NR1I2 FOXQ1 C17orf78 GLOD5 OTUD7A SMR3B B3GNT4 REG3A ALOX15B DQX1 CRYBA4 OTC PIP5K1B PI3 HNRNPL SERPINB5 PCCA DDIT4L KRT85 FAM110D RNF43
PHGR1 PMCHL1 HSD17B2 PTPRO MST1 ODAM UGT1A8 PGC ZBTB12 CES3 ASPNAT PPP3CA-DT MT3 GSX2 AHCYL2 LRATD1 XAGE3 MECOM SPINK5 ATP10B AVPR1B GLYCTK CCNO AAA1 HES5
CD55 TUBBP5 SMPX SPRR4 CST13P TOMM34 REN CHST5 MLN LINC01023 LRIG1 MPV17L HPDL ZNF365 LY6G6C CLDN7 LARGE2 SPATA8 ADAP2 DUSP2 GATA2 MRPL2 OXT GCN1 TAAR8
PCSK9 PLA2G2A KRTAP11-1 RASL11A CST5 KISS1R OVOL2 LOC643072 PDHX CA1 SPINK7 MUC2 PLA2G4A MMP15 PPP1R1B TCTN3 DEFA5 KRT31 KRTAP9-3 OR10J1 PRAC1 CXXC1P1 TGFBR2 IL33 RTP1
NOXO1 WNT11 LIPF EPHB3 OR7C1 MIR4453HG H2BC13 ACTL7A S100P NUDT16L2P OSBP GLOD4 LOC100505685 MRM3 GLS2 ST7-AS1 PDE10A PET117 STK35 PROP1 GPR55 EPOP SIX3 LURAP1L ADIRF
FAM169BP RLBP1 ALAS1 SFT2D3 IDH3B SPINK4 SLC51A ZSWIM1 OR5I1 DEFB118 OTOS CLDN19 C3orf18 PARD6A ZNF343 IL19 NOP14-AS1 AMT LINC00208 ARLN SLC9A3 AGR3 AMBN ANKRD17 PPP1R27
NLRP13 FGFBP1 GATA5 SPATA1 COA3 GALR3 FAM3D FLG2 SLC35C1 ALDH6A1 SGSM1 FTHL17 OR2F1 STRAP GASK1A NHSL1 SPATA31F2P SEBOX COL10A1 KRT77 AIFM3 LOC283887 EXOSC7 FER1L6-AS1 HYAL3
SPMIP5 ATE1 ISX TFF2 CRP MT1M SPTAN1 GAL KRT1 SMOC2 CHAD TFAP4 TLCD3A SBSPON IL20RA

Low expression (143):
TM9SF2 ABCB7 SLTM VPS41 ADAMTS16 OTOR MPV17 WBP4 NUDT1 GLG1 CEP63 ACSL3 MRE11 AMELY RBM34 CHD9 ATAD2 USP32 FBXL9P ADAM32 BNIP2 ERCC1 ALG13 PI4KA CHRAC1
RRM2B MITD1 CLEC4G PPIA SRSF7 PBX3 KANK4 REX1BD BCAP29 POLI CASD1 MMADHC UCN CWF19L2 KIDINS220 USP6 USP16 DNAJC21 FKTN PHLDB1 POLR2J GTF2H1 RIF1 ZNF226 CDC5L
ZRANB2 U2SURP PIP4P2 CEP290 RBM26 CTAGE11P LTN1 GCC2 ATG12 ATP6V1C1 PPP2R3C SEC62 C11orf58 C16orf95 LOC100506446 ZNF518A IFNW1 MYCT1 ZNF84 UBR5 SCRN2 BBIP1 ATP23 HNRNPA3 EXOC4
QSER1 GIN1 MFSD11 ENY2 RELL1 CAST NTAQ1 CATSPER2 SVBP COG1 PLEKHG2 KYAT1 REC8 CCDC159 MINDY1 MACF1 MUS81 LRRFIP2 ZNF706 LAMTOR2 TYK2 HMGB1 IL11 DDX59 C2CD4B
CCDC91 EIF5B ANAPC15 DHRS12 SPATA9 GPR61 SUN3 TRMT1L FXR2 SDR39U1 TBK1 ZMYM3 COL24A1 LUC7L3 SLAMF8 ARFGAP3 HPCA ASB2 MSH3 NAPEPLD LTB4R2 CASC15 AMZ2 ZFC3H1 ADORA2A
LRRC46 FABP2 SRSF3 EFHB PSKH2 MTCL1 SYT8 FRMD7 MFNG CLHC1 COMMD2 MUSK BCKDHA TMEM255A ROCK1 GPC5 PHACTR4 SGO2
